Organism: Homo sapiens
Source: Rat Genome Database disease ontology annotations
Further genes annotated only to more specific terms: 309
Evidence codes: EXP inferred from experiment; IAGP association of genotype and phenotype; IEP expression pattern

Genes annotated directly (23):
- AHCY (adenosylhomocysteinase): EXP from CTD PMID:15024124
- ALDH6A1 (aldehyde dehydrogenase 6 family member A1): EXP from CTD PMID:10947204
- ARG1 (arginase 1): EXP from CTD PMID:21239484
- ASL (argininosuccinate lyase): IAGP PMID:2263616
- CTH (cystathionine gamma-lyase): IAGP PMID:12574942
- D2HGDH (D-2-hydroxyglutarate dehydrogenase): EXP from CTD PMID:15609246
- EIF2AK4 (eukaryotic translation initiation factor 2 alpha kinase 4): EXP from CTD PMID:21239484
- GAMT (guanidinoacetate N-methyltransferase): EXP from CTD PMID:15651030; IAGP PMID:8651275
- GCLC (glutamate-cysteine ligase catalytic subunit): EXP from CTD PMID:10515893
- GCSH (glycine cleavage system protein H): IEP PMID:7070876
- HMGCL (3-hydroxy-3-methylglutaryl-CoA lyase): IAGP PMID:8440722
- IVD (isovaleryl-CoA dehydrogenase): IAGP PMID:2063866
- MAT1A (methionine adenosyltransferase 1A): EXP from CTD PMID:7560086
- NAGS (N-acetylglutamate synthase): IAGP PMID:12594532
- PCCA (propionyl-CoA carboxylase subunit alpha): IAGP PMID:9385377
- PCCB (propionyl-CoA carboxylase subunit beta): IAGP PMID:8411997
- PHGDH (phosphoglycerate dehydrogenase): IAGP PMID:11055895
- PRODH (proline dehydrogenase 1): EXP from CTD PMID:17412540; IAGP PMID:12217952
- PSPH (phosphoserine phosphatase): EXP from CTD PMID:14673469
- SECISBP2 (SECIS binding protein 2): EXP from CTD PMID:16228000
- SLC25A15 (solute carrier family 25 member 15): IAGP PMID:10369256; IAGP PMID:10805333
- SLC7A7 (solute carrier family 7 member 7): EXP from CTD PMID:11544277
- XPC (XPC complex subunit, DNA damage recognition and repair factor): EXP from CTD PMID:9804340

Disease: amino acid metabolic disorder
An inherited metabolic disorder that is characterized by impaired synthesis and degradation of amino acids.
Identifier: DOID:9252
Synonyms: amino acid metabolism, inborn error; amino acid metabolism, inborn errors; Amino Acid Metabolism, Inherited Disorders; Congenital Amino Acidopathy; inborn amino acid metabolism disorders; inborn amino acidopathies
Parent terms: is a inherited metabolic disorder
Child terms with annotated genes: hypermethioninemia (4); 2-hydroxyglutaric aciduria (4); serine deficiency (3); methylmalonic aciduria and homocystinuria type cblG (1); adenylosuccinase lyase deficiency (1); cerebral creatine deficiency syndrome (6); hydroxyprolinemia (1); organic acidemia (58); GABA aminotransferase deficiency (1); succinic semialdehyde dehydrogenase deficiency (1); gamma-amino butyric acid metabolism disorder (3); multiple acyl-CoA dehydrogenase deficiency (7); lysinuric protein intolerance (1); dicarboxylic aminoaciduria (1); Brunner syndrome (1); 3-hydroxyisobutryl-CoA hydrolase deficiency (2); CASGID syndrome (1); diphthamide deficiency syndrome (4); mitochondrial short-chain enoyl-CoA hydratase 1 deficiency (1); 3-hydroxy-3-methylglutaryl-CoA lyase deficiency (1); neurodevelopmental disorder with spastic paraplegia and microcephaly (1); neurodevelopmental disorder with cardiomyopathy, spasticity, and brain abnormalities (1); congenital glutamine deficiency (1); developmental and epileptic encephalopathy 116 (2); immunodeficiency, developmental delay, and hypohomocysteinemia (1); mitochondrial DNA depletion syndrome 5 (2); hyperprolinemia (4); glutathione synthetase deficiency (1); tetrahydrobiopterin (BH4)-deficient hyperphenylalaninemia (5); HMG-CoA synthase 2 deficiency (1); oxoglutarate dehydrogenase deficiency (2); dimethylglycine dehydrogenase deficiency (1); aromatic L-amino acid decarboxylase deficiency (1); branched-chain keto acid dehydrogenase kinase deficiency (1); cystathioninuria (1); gamma-glutamyl transpeptidase deficiency (1); pentosuria (1); fumarase deficiency (1); isolated sulfite oxidase deficiency (2); 2-aminoadipic 2-oxoadipic aciduria (1); prolidase deficiency (1); carboxypeptidase N deficiency (1); congenital nonspherocytic hemolytic anemia 7 (1); familial hypertryptophanemia (1); nuclear type mitochondrial complex I deficiency 20 (3); hydroxykynureninuria (1); leucine-sensitive hypoglycemia of infancy (1); sarcosinemia (1); Hartnup disease (1); systemic primary carnitine deficiency disease (3); propionic acidemia (2); beta-ketothiolase deficiency (1); isovaleric acidemia (1); multiple carboxylase deficiency (3); Methylmalonyl-CoA Epimerase Deficiency (1); Albinism (78); Asparagine Synthetase Deficiency (2); Aminoacylase 1 Deficiency (2); 2-Methylbutyryl-CoA Dehydrogenase Deficiency (1); Vertebral, Cardiac, Renal, and Limb Defects Syndrome 2 (1)
